Organism: Arabidopsis thaliana
Source: Gene Ontology annotations
Aspect: biological process
Evidence codes: IEA electronic annotation; IMP mutant phenotype

Genes annotated directly (4):
- AT1G12790 (DNA ligase-like protein): involved in, IMP PMID:16394097
- AT5G26290 (TRAF-like family protein): acts upstream of or within, IMP PMID:28939625
- MPS1 (multipolar spindle 1): acts upstream of or within, IMP PMID:19500302
- PRD3 (putative recombination initiation defects 3): involved in, IEA

Further genes annotated to more specific terms (41):
AFH14, AGO9, AGP18, AT1G15940, AT3G56250, AT4G15890, AT4G31880, AT5G10950, AT5G15060, AT5G18700, AT5G42740, AT5G47690, AT5G57790, ATB' ALPHA, ATB' BETA, CALS5, CYCA1;2, EMS1, FLP, GSL10, GSL8, JASON, LBD27, MOB1-like, MS2,
MS5, MYB100, MYB22, MYB88, PLC2, PS1, PSS1, QRT3, SAMBA, SAP, SERK1, SERK2, SPL8, TRN2, WIH1, WIH2

GO term: plant-type sporogenesis
The formation of plant spores derived from the products of meiosis. The spore gives rise to gametophytes.
Identifier: GO:0048236
Synonyms: plant spore formation
Parent terms: is a sexual sporulation; is a cellular developmental process; is a meiotic cell cycle; is a meiotic cell cycle process
Child terms with annotated genes: megasporogenesis (14); microsporogenesis (32)
